# abnormal double-strand dna break repair

Organism: Mus musculus (genes given as human orthologs)
Source: Harmonizome dataset MPO Gene-Phenotype Associations
Set type: phenotype
Association: gene-phenotype associations from phenotyping studies of knockout mice
Measurement: association by various assays depending on phenotype

any annomaly in the process of repair of double-strand breaks in DNA via homologous and nonhomologous mechanisms to reform a continuous DNA helix (Mammalian Phenotype Ontology, MP_0010948)

Genes (30):
- SYCE1 (synaptonemal complex central element protein 1)
- TDRKH (tudor and KH domain containing)
- PRDM9 (PR/SET domain 9)
- TEX15 (testis expressed 15, meiosis and synapsis associated)
- TET1 (tet methylcytosine dioxygenase 1)
- BAZ1B (bromodomain adjacent to zinc finger domain 1B)
- UBE2B (ubiquitin conjugating enzyme E2 B)
- RIF1 (replication timing regulatory factor 1)
- IP6K2 (inositol hexakisphosphate kinase 2)
- CUL4A (cullin 4A)
- M1AP (meiosis 1 associated protein)
- MDC1 (mediator of DNA damage checkpoint 1)
- GGN (gametogenetin)
- EXO1 (exonuclease 1)
- CPAP (centrosome assembly and centriole elongation protein)
- BRCA2 (BRCA2 DNA repair associated)
- MAD2L2 (mitotic arrest deficient 2 like 2)
- RAD21L1 (RAD21 cohesin complex component like 1)
- TRIP13 (thyroid hormone receptor interactor 13)
- HORMAD1 (HORMA domain containing 1)
- XRCC5 (X-ray repair cross complementing 5)
- MEIOB (meiosis specific with OB-fold)
- MCM8 (minichromosome maintenance 8 homologous recombination repair factor)
- BRCA1 (BRCA1 DNA repair associated)
- SOD2 (superoxide dismutase 2)
- STIP1 (stress induced phosphoprotein 1)
- SPO11 (SPO11 initiator of meiotic double strand breaks)
- ZC3HC1 (zinc finger C3HC-type containing 1)
- SPATA22 (spermatogenesis associated 22)
- MYBL1 (MYB proto-oncogene like 1)

Link: http://www.informatics.jax.org/searches/Phat.cgi?id=MP:0010948
